Gene list: calcium-activated cation channel activity
Species: Homo sapiens
Database: Harmonizome dataset GO Molecular Function Annotations 2025
Link: http://amigo.geneontology.org/amigo/term/GO:0005227
Set type: molecular function
Association: gene-molecular function associations from curated gene annotations
Measurement: association by literature curation

Genes (19):
ANO1, ANO10, ANO6, CALHM1, CCT8L2, KCNMA1, KCNMB1, KCNMB3, KCNMB4, KCNN1, KCNN2, KCNN4, PKD1L3, PKD2L1, TMEM63A, TMEM63B, TMEM63C, TRPM4, TRPM5
